glossopharyngeal ganglion
Danio rerio, Alliance of Genome Resources curated wild-type expression

Identifier: ZFA:0001301
Synonyms: gIX; petrosal ganglion
Parent terms: is a epibranchial ganglion
Aspect: zebrafish anatomy

Genes expressed here (23):
- adam19b (ADAM metallopeptidase domain 19b): (Larval:Protruding-mouth, RNA in situ) PMID:30894803; (Larval:Day 4, RNA in situ) PMID:30894803
- cadm4 (cell adhesion molecule 4): (Hatching:Long-pec, RNA in situ) PMID:18095341
- calb2b (calbindin 2b): (Adult, immunohistochemistry) PMID:18173770
- dre-mir-183 (microRNA 183): (Larval:Day 5, RNA in situ) PMID:17711588
- drgx (dorsal root ganglia homeobox): (Hatching:Long-pec, RNA in situ) PMID:24214975; (Hatching:Long-pec, RNA in situ) PMID:17045851
- elavl3 (ELAV like RNA binding protein 3): (Larval:Protruding-mouth, RNA in situ) PMID:24089481
- entpd3 (ectonucleoside triphosphate diphosphohydrolase 3): (Hatching:Pec-fin, RNA in situ) PMID:17868657; (Hatching:Long-pec, RNA in situ) PMID:17868657
- foxi1 (forkhead box i1): (Hatching:Long-pec, RNA in situ) PMID:12736211; (Segmentation:20-25 somites, RNA in situ) PMID:17215310
- isl1a (ISL LIM homeobox 1a): (Pharyngula:Prim-25, RNA in situ) PMID:18469222
- neurod1 (neuronal differentiation 1): (Pharyngula:Prim-15, RNA in situ) PMID:16077092; (Pharyngula:Prim-5, RNA in situ) PMID:17222818; 2 more
- neurog1 (neurogenin 1): (Pharyngula:Prim-5, RNA in situ) PMID:17222818; (Pharyngula:Prim-5, RNA in situ) PMID:12736211; 3 more
- p2rx2 (purinergic receptor P2X, ligand-gated ion channel, 2): (Hatching:Pec-fin, RNA in situ) PMID:17868657
- pax2a (paired box 2a): (Pharyngula:Prim-15, RNA in situ) PMID:17215310; (Pharyngula:Prim-25, RNA in situ) PMID:17215310; 3 more
- phox2a (paired like homeobox 2A): (Pharyngula:Prim-15, RNA in situ) PMID:21215261; (Hatching:Long-pec, RNA in situ) PMID:12736211; 5 more
- phox2bb (paired like homeobox 2Bb): (Hatching:Long-pec, RNA in situ) PMID:21931719; (Hatching:Long-pec, RNA in situ) PMID:16077092; 6 more
- runx1 (RUNX family transcription factor 1): (Larval:Day 5, RNA in situ) PMID:28708822; (Larval:Protruding-mouth, RNA in situ) PMID:28708822
- runx3 (RUNX family transcription factor 3): (Larval:Protruding-mouth, RNA in situ) PMID:28708822; (Larval:Day 5, RNA in situ) PMID:28708822
- slc16a10 (solute carrier family 16 member 10): (Hatching:Long-pec, RNA in situ) PMID:23161551
- stmn2a (stathmin 2a): (Larval:Protruding-mouth, RNA in situ) PMID:19272335; (Larval:Day 5, RNA in situ) PMID:19272335; 1 more
- stmn2b (stathmin 2b): (Larval:Day 4, RNA in situ) PMID:19272335; (Larval:Day 5, RNA in situ) PMID:19272335; 1 more
- tlx3b (T cell leukemia homeobox 3b): (Hatching:Long-pec, RNA in situ) PMID:24214975
- trpa1b (transient receptor potential cation channel, subfamily A, member 1b): (Larval:Protruding-mouth, RNA in situ) PMID:35168237; (Larval:Day 5, RNA in situ) PMID:18829968
- trpc4a (transient receptor potential cation channel, subfamily C, member 4a): (Larval:Protruding-mouth, RNA in situ) PMID:24038627
